Transcription factor: L3MBTL4 (L3MBTL histone methyl-lysine binding protein 4)
Species: Homo sapiens
Database: ChEA3 tissue library, endocrine glands
Content: genes co-expressed with the factor in samples of this tissue

Co-expressed genes (299):
UBR2 AAK1 BRD10 EPPIN PRDM5 NEGR1 RBM47 ZNF33B LRP2 POC1B DNAH7 LIMCH1 STOX2 PTCH1 EFCAB6 ITPR1 RYR2 USF3 RP11-528A10.2 SMARCA2 ANK3 PATJ PLA2R1 AP000857.2 BLTP1
ELMO1 BMPR1A HPD WDR72 SNTN TRMT9B HIPK3 ARID1B EML6 TNRC6B RP11-484L7.2 NR3C2 C12orf76 SYNE2 ARAP2 LRP1B GARIN6 HERC1 FGFR2 HECTD4 TBC1D5 FOCAD MAGI1 ZBTB20 DOCK1
NFIA THADA CUBN GRHL2 BCL2 MYO9A ZNF804B LRRC2 ZNF471 CHD6 CYP7B1 KSR2 GOLGA4 PFKFB2 SETBP1 RALGAPA2 POLI PTPN4 RALGPS1 FBXO15 TEX47 SYNE1 CCSER1 SECISBP2 SENP7
TESPA1 NIM1K RP11-655B23.1 TNS1 DHTKD1 STXBP5L CFLAR VPS13D C10orf67 MIGA1 INO80C NCOR1 IQGAP2 SLA AC117947.1 MTND1P21 SLC4A4 FAM234B ARHGEF12 CYBRD1 KDM4B KMT5B ADCY2 RP11-1J11.1 ERBB4
DZANK1 ZNF250 SASH1 DNAH6 KRT19P2 EPAS1 ENPP1 DOCK5 HFM1 PIK3C3 LCLAT1 AC124312.1 ATP8A1 ADAM32 DLG2 HIVEP3 PREX2 DCDC1 ICE2 ZNF859P BMS1P17 SIN3A IRS4 CCDC125 HINT2P1
RP11-15J10.8 SLC44A1 MAST4 SOX6 HOXB13 AMELX DNM1P47 TFCP2L1 SSR1P1 RP11-324H7.1 MRTFB RP11-56H7.2 TMEM245 ZNF252P CHD7 KRIT1 RPS26P21 MAN2B2 EPB41L5 MBD5 CYP3A5 FZD5 UTRN STK33 AR
SPG11 SPATA31A7 OGDH BMP8A PNPO RP11-10G15.4 ZNF652 RP11-598O12.1 SNX29 GCLC NMNAT1P1 WWOX RP11-73M18.11 RP11-482L11.1 TPRXL PPARA FBXO9 RALGAPA1 KIAA0825 RAPH1 CDON HOMEZ MYCBP2 CAT ACOT11
ZNF483 ZNF462 SENP6 RP11-73E6.2 PBX1 PKHD1L1 CCNL2P1 TACC2 AC005588.2 MROH7 CNOT1 GAB1 ERVW-1 FGD4 SPTBN1 TRDMT1 NEBL MOB3B RNF180 MINDY4 AVIL DDX10P1 GLG1 USP54 DMXL1
RP11-632K20.7 AKAP13 ELOA2 EFHC1 LRRC7 EPHA3 SIK2 NATD1 ZNF589 RP11-114N19.5 HOOK3 CTD-2568A17.1 RP11-216M21.1 SBF1 IGSF9B ARHGAP31 FBXL17 SOX5 ELOA3P ZNF395 RAPGEF2 SGK3 ZNF875 BPTF MED13L
PLEKHH1 ZNF91 RREB1 N4BP2 SCUBE3 NEK4 SLC1A6 SPIB ANKS1B RP11-9J18.1 ATG2B CRYBG3 SP100 NSD1 AKR1B15 RP11-220I1.4 RPL17P3 TTC7B FZD3 PIK3C2B NANOGP2 YBX1P3 RNASEH2B GAPDHP49 PHLPP2
FBXO34 PRSS48 PCM1 RP11-95J11.1 SZT2 MTR APBB2 FAXDC2 RP11-124L9.2 VWA8 EP300 KCNC4 LIFR PLEKHA1 SLFN12L VPS53 PPM1L KDM1B ACTR3B HERC2 SETX NOPCHAP1 SPEN RP11-98J23.1 ZNF318
TFDP2 IPCEF1 SORBS2 CREB3L2 RAP1GAP ZC3H11D HECTD1 MPPED2 ABTB3 AC069063.1 CATSPER2 CLN5 UBAP1L ACADSB GBP6 FOXP1 AC096949.1 RP3-388M5.8 TENM4 RP11-477L16.2 RP11-320P11.1 TNS3 VPS13C SCAF11
